Congenital bile acid synthesis defect 5
Homo sapiens, Harmonizome dataset DISEASES Text-mining Gene-Disease Association Evidence Scores 2025

Set type: disease
Association: gene-disease associations from automated text-mining of biomedical literature
Measurement: association by text-mining

Genes (40):
- ABCD4 (ATP binding cassette subfamily D member 4)
- ABCD3 (ATP binding cassette subfamily D member 3)
- ABCD1 (ATP binding cassette subfamily D member 1)
- ABCD2 (ATP binding cassette subfamily D member 2)
- CBR4 (carbonyl reductase 4)
- ABCG4 (ATP binding cassette subfamily G member 4)
- ABCF1 (ATP binding cassette subfamily F member 1)
- ABCA2 (ATP binding cassette subfamily A member 2)
- CHMP1B (charged multivesicular body protein 1B)
- ABCB10 (ATP binding cassette subfamily B member 10)
- ABCC12 (ATP binding cassette subfamily C member 12)
- ABCF2 (ATP binding cassette subfamily F member 2)
- ACBD5 (acyl-CoA binding domain containing 5)
- RPN2 (ribophorin II)
- TAP2 (transporter 2, ATP binding cassette subfamily B member)
- ABCB9 (ATP binding cassette subfamily B member 9)
- IST1 (IST1 factor associated with ESCRT-III)
- ABCB8 (ATP binding cassette subfamily B member 8)
- ABCA3 (ATP binding cassette subfamily A member 3)
- ABCA5 (ATP binding cassette subfamily A member 5)
- HSD3B7 (hydroxy-delta-5-steroid dehydrogenase, 3 beta- and steroid delta-isomerase 7)
- ABCA7 (ATP binding cassette subfamily A member 7)
- ABCC5 (ATP binding cassette subfamily C member 5)
- ABCA8 (ATP binding cassette subfamily A member 8)
- PEX3 (peroxisomal biogenesis factor 3)
- ABCC11 (ATP binding cassette subfamily C member 11)
- AKR1D1 (aldo-keto reductase family 1 member D1)
- CROT (carnitine O-octanoyltransferase)
- PEX19 (peroxisomal biogenesis factor 19)
- AGPS (alkylglycerone phosphate synthase)
- ABCC1 (ATP binding cassette subfamily C member 1 (ABCC1 blood group))
- ABCG5 (ATP binding cassette subfamily G member 5)
- TAP1 (transporter 1, ATP binding cassette subfamily B member)
- ACOX2 (acyl-CoA oxidase 2)
- ABCC10 (ATP binding cassette subfamily C member 10)
- SCP2 (sterol carrier protein 2)
- ABCB7 (ATP binding cassette subfamily B member 7)
- PEX5 (peroxisomal biogenesis factor 5)
- ABCB6 (ATP binding cassette subfamily B member 6 (LAN blood group))
- MLYCD (malonyl-CoA decarboxylase)
